GO0006658 phosphatidylserine metabolic process
Mus musculus, miEAA, miRWalk GO mature

microRNAs (4):
- mmu-miR-15a-5p
- mmu-miR-17-5p
- mmu-miR-190a-5p
- mmu-miR-26a-5p
